Phenotype: pallium development
Species: Danio rerio
Database: ZFIN single-gene phenotypes, by affected structure or process
Description: The process whose specific outcome is the progression of the pallium over time, from its formation to the mature structure. The pallium is the roof region of the telencephalon.
Identifier: GO:0021543
Parent terms: is a animal gross anatomical part developmental process; part of telencephalon development
Child terms with annotated genes: pallium cell proliferation in forebrain (1)
Aspect: biological process

Genes whose perturbation gives this phenotype (1):
- foxg1a (forkhead box G1a): (decreased process quality) foxg1a<sud24/sud24> ZDB-PUB-240222-6

Further genes annotated to more specific terms (1):
- notch3 (notch receptor 3)
